# Favorable prognostic genes in Kidney Renal Papillary Cell Carcinoma (TCGA) (part 1 of 2)

Organism: Homo sapiens
Source: Human Protein Atlas

Genes (1011):
- ABAT: (potential, p 2.14e-5)
- ABHD11: (potential, p 8.69e-5)
- ABHD14A: (potential, p 1.70e-7)
- ABHD14B: (potential, p 9.72e-7)
- ABHD6: (potential, p 3.08e-5)
- ACAA1: (potential, p 2.00e-5)
- ACAA2: (potential, p 4.06e-5)
- ACACB (acetyl-CoA carboxylase beta): (potential, p 5.48e-5)
- ACAD8: (potential, p 6.66e-7)
- ACADS: (potential, p 1.44e-4)
- ACAP3 (ArfGAP with coiled-coil, ankyrin repeat and PH domains 3): (potential, p 4.82e-6)
- ACAT1: (potential, p 3.02e-5)
- ACBD4: (potential, p 3.97e-4)
- ACCS: (potential, p 6.51e-10)
- ACO2 (aconitase 2): (potential, p 1.15e-5)
- ACOT11: (potential, p 4.75e-4)
- ACOT4: (potential, p 3.18e-5)
- ACOX1: (potential, p 9.04e-5)
- ACOX3 (acyl-CoA oxidase 3, pristanoyl): (potential, p 2.51e-4)
- ACOXL (acyl-CoA oxidase like): (potential, p 1.56e-4)
- ACP2: (potential, p 9.88e-4)
- ACSM2A: (potential, p 1.96e-5)
- ACTR1A: (potential, p 4.79e-4)
- ACY1: (potential, p 1.78e-5)
- ACY3: (potential, p 4.91e-4)
- ADAMTS16: (potential, p 3.61e-6)
- ADCY2 (adenylate cyclase 2): (potential, p 9.05e-6)
- ADIRF: (potential, p 5.87e-4)
- ADORA3: (potential, p 2.48e-4)
- AHR: (potential, p 7.81e-4)
- AIF1L: (potential, p 6.02e-6)
- AIFM1: (potential, p 6.79e-5)
- AJAP1: (potential, p 4.71e-4)
- AJM1: (potential, p 1.69e-4)
- AK1: (potential, p 1.83e-8)
- AK3: (potential, p 8.91e-4)
- AK8: (potential, p 2.65e-4)
- AKR7A3: (potential, p 6.62e-7)
- ALDH2: (potential, p 1.56e-4)
- ALDH4A1: (potential, p 1.39e-4)
- ALDH6A1: (potential, p 2.45e-4)
- ALG12: (potential, p 1.25e-5)
- ALKBH4 (alkB homolog 4, lysine demethylase): (potential, p 4.25e-5)
- ALKBH7: (potential, p 9.37e-5)
- ALOX15B: (potential, p 2.15e-5)
- ALPK3: (potential, p 4.10e-4)
- AMN: (potential, p 8.74e-4)
- AMT: (potential, p 3.97e-7)
- ANAPC13: (potential, p 1.28e-5)
- ANAPC15: (potential, p 5.21e-4)
- ANAPC2: (potential, p 4.04e-4)
- ANKRD29: (potential, p 2.43e-4)
- ANO10: (potential, p 1.31e-4)
- ANXA11: (potential, p 1.99e-6)
- AOX1: (potential, p 5.22e-4)
- AP3S2: (potential, p 6.82e-7)
- AP5S1: (potential, p 6.87e-4)
- APBB1IP: (potential, p 9.92e-6)
- APBB3: (potential, p 6.17e-4)
- APEH: (potential, p 1.56e-4)
- APH1B: (potential, p 5.37e-4)
- APLP2 (amyloid beta precursor like protein 2): (potential, p 8.17e-4)
- APRT: (potential, p 9.42e-4)
- AQP1: (potential, p 3.21e-5)
- ARAP1: (potential, p 3.82e-4)
- ARFGAP2: (potential, p 3.83e-7)
- ARHGAP24: (potential, p 8.25e-5)
- ARHGAP42: (potential, p 2.19e-5)
- ARHGEF16 (Rho guanine nucleotide exchange factor 16): (potential, p 4.22e-5)
- ARHGEF37: (potential, p 9.05e-5)
- ARL10: (potential, p 5.46e-4)
- ARL6IP5: (potential, p 4.25e-4)
- ARMC7: (potential, p 2.27e-4)
- ARPC4: (potential, p 4.37e-7)
- ARPIN-AP3S2 (ARPIN-AP3S2 readthrough): (potential, p 7.28e-4)
- ARSA: (potential, p 1.10e-4)
- ARSD: (potential, p 3.71e-5)
- ARVCF: (potential, p 8.97e-5)
- AS3MT: (potential, p 5.52e-5)
- ASPA: (potential, p 3.01e-6)
- ASRGL1: (potential, p 4.71e-6)
- ASTN2: (potential, p 2.86e-5)
- ATAD3C: (potential, p 6.94e-4)
- ATL1: (potential, p 1.76e-4)
- ATP5F1A: (potential, p 9.27e-6)
- ATP5F1D: (potential, p 2.63e-4)
- ATP5MC3: (potential, p 8.58e-4)
- ATP5PO (ATP synthase peripheral stalk subunit OSCP): (potential, p 3.73e-4)
- ATP6V0B: (potential, p 3.86e-4)
- ATP6V0D1: (potential, p 1.97e-4)
- ATP6V1B2: (potential, p 3.73e-4)
- ATP6V1D: (potential, p 2.39e-4)
- ATP6V1E1 (ATPase H+ transporting V1 subunit E1): (potential, p 6.69e-5)
- ATPAF1: (potential, p 7.89e-4)
- ATPAF2 (ATP synthase mitochondrial F1 complex assembly factor 2): (potential, p 3.25e-4)
- AUH: (potential, p 1.12e-4)
- AURKAIP1: (potential, p 2.52e-4)
- B3GALT6: (potential, p 4.34e-5)
- B4GALNT2: (potential, p 9.81e-4)
- B9D1 (B9 domain containing 1): (potential, p 2.13e-8)
- BAG1 (BAG cochaperone 1): (potential, p 2.22e-8)
- BAMBI (BMP and activin membrane bound inhibitor): (potential, p 1.50e-4)
- BBS1: (potential, p 7.69e-4)
- BBS12: (potential, p 8.46e-4)
- BBS2 (Bardet-Biedl syndrome 2): (potential, p 2.86e-5)
- BCAT2: (potential, p 4.02e-4)
- BCKDHA: (potential, p 8.94e-6)
- BDH1: (potential, p 5.77e-4)
- BDH2: (potential, p 1.66e-6)
- BEX2: (potential, p 1.03e-7)
- BEX4: (potential, p 3.66e-5)
- BICDL1: (potential, p 3.10e-4)
- BIN1: (potential, p 3.60e-4)
- BMERB1: (potential, p 5.84e-4)
- BOK: (potential, p 9.08e-5)
- BORCS6: (potential, p 1.66e-4)
- BPHL: (potential, p 2.43e-5)
- BSG: (potential, p 3.62e-5)
- BTBD9: (potential, p 2.56e-4)
- C10orf143: (potential, p 6.71e-8)
- C11orf71: (potential, p 8.38e-10)
- C16orf86: (potential, p 8.10e-5)
- C17orf107: (potential, p 7.64e-5)
- C19orf25: (potential, p 2.88e-4)
- C19orf33: (potential, p 2.22e-5)
- C1orf210: (potential, p 5.48e-7)
- C20orf96: (potential, p 5.87e-6)
- C22orf39 (chromosome 22 open reading frame 39): (potential, p 9.62e-4)
- C2CD2L (C2CD2 like): (potential, p 7.99e-4)
- C2orf81 (chromosome 2 open reading frame 81): (potential, p 3.61e-4)
- C3AR1: (potential, p 3.17e-4)
- C3orf18 (chromosome 3 open reading frame 18): (potential, p 3.59e-5)
- C4orf33: (potential, p 5.46e-4)
- C5orf63: (potential, p 5.07e-4)
- C8orf82: (potential, p 3.53e-4)
- CABIN1: (potential, p 9.66e-4)
- CABP1 (calcium binding protein 1): (potential, p 9.83e-8)
- CADM4: (potential, p 6.39e-4)
- CAMK2B: (potential, p 4.68e-5)
- CAMSAP3: (potential, p 4.79e-4)
- CAMTA2: (potential, p 1.28e-4)
- CAPNS1: (potential, p 2.92e-6)
- CARF: (potential, p 9.77e-4)
- CATIP: (potential, p 5.74e-5)
- CAVIN3: (potential, p 4.87e-4)
- CBLC: (potential, p 9.22e-4)
- CBR4: (potential, p 1.15e-7)
- CBX7: (potential, p 9.74e-6)
- CC2D2A: (potential, p 3.99e-9)
- CCDC106: (potential, p 2.62e-5)
- CCDC12: (potential, p 3.12e-6)
- CCDC122: (potential, p 8.55e-6)
- CCDC159: (potential, p 1.43e-7)
- CCDC160: (potential, p 1.68e-6)
- CCDC191: (potential, p 1.34e-4)
- CCDC28A (coiled-coil domain containing 28A): (potential, p 7.19e-4)
- CCDC61: (potential, p 8.67e-4)
- CCDC71: (potential, p 9.90e-4)
- CCS: (potential, p 2.28e-6)
- CCT6B: (potential, p 3.47e-4)
- CD83: (potential, p 6.34e-4)
- CDADC1: (potential, p 2.04e-4)
- CDC16 (cell division cycle 16): (potential, p 1.88e-4)
- CDC42BPG: (potential, p 1.29e-5)
- CDHR5: (potential, p 9.70e-4)
- CDK10: (potential, p 2.08e-7)
- CDK20: (potential, p 1.91e-4)
- CDKN1A: (potential, p 8.47e-5)
- CENPS: (potential, p 4.89e-4)
- CEP20: (potential, p 4.82e-4)
- CFAP20DC: (potential, p 2.64e-4)
- CFAP410: (potential, p 6.95e-5)
- CFAP53: (potential, p 2.33e-6)
- CFAP90: (potential, p 4.74e-4)
- CHADL: (potential, p 4.22e-7)
- CHCHD10: (potential, p 2.01e-6)
- CHDH: (potential, p 1.39e-4)
- CHIT1: (potential, p 9.81e-5)
- CHL1: (potential, p 3.30e-5)
- CIAPIN1: (potential, p 2.23e-4)
- CIART: (potential, p 6.31e-5)
- CIMAP3: (potential, p 3.33e-5)
- CIRBP: (potential, p 1.69e-6)
- CISH: (potential, p 3.75e-4)
- CKB: (potential, p 1.36e-6)
- CKMT1A: (potential, p 1.01e-4)
- CLCNKB: (potential, p 1.70e-6)
- CLDN3: (potential, p 3.39e-5)
- CLDN7: (potential, p 9.52e-7)
- CLIC4: (potential, p 4.05e-4)
- CLIC6: (potential, p 6.39e-4)
- CLMB: (potential, p 2.67e-4)
- CLN6: (potential, p 1.45e-4)
- CLTRN: (potential, p 3.90e-4)
- CLUH: (potential, p 5.84e-4)
- CLYBL: (potential, p 1.31e-7)
- CNDP2: (potential, p 5.10e-9)
- CNPPD1: (potential, p 1.24e-6)
- CNTN6: (potential, p 3.74e-4)
- COBL: (potential, p 3.42e-5)
- COG8: (potential, p 4.15e-4)
- COMMD3: (potential, p 6.01e-4)
- COMMD9: (potential, p 1.82e-4)
- COQ10A: (potential, p 4.16e-6)
- COQ4: (potential, p 9.54e-10)
- COQ6 (coenzyme Q6, monooxygenase): (potential, p 4.24e-4)
- COQ9: (potential, p 7.95e-5)
- CORO2B: (potential, p 2.47e-5)
- CPTP: (potential, p 2.56e-5)
- CRACR2B: (potential, p 1.67e-9)
- CRADD: (potential, p 6.41e-4)
- CRAT: (potential, p 8.15e-5)
- CRELD1: (potential, p 1.26e-5)
- CRIP3: (potential, p 1.97e-4)
- CRY2: (potential, p 1.03e-5)
- CRYBG1: (potential, p 5.38e-6)
- CRYL1: (potential, p 3.16e-6)
- CST3: (potential, p 2.37e-4)
- CTIF (cap binding complex dependent translation initiation factor): (potential, p 2.50e-4)
- CX3CL1: (potential, p 7.97e-6)
- CXXC1: (potential, p 8.94e-5)
- CYB5A: (potential, p 2.51e-4)
- CYB5D2: (potential, p 7.78e-5)
- CYBA: (potential, p 1.78e-4)
- CYP27A1: (potential, p 7.15e-6)
- DAB2IP: (potential, p 3.19e-5)
- DACT2 (dishevelled binding antagonist of beta catenin 2): (potential, p 4.70e-5)
- DALRD3: (potential, p 8.06e-5)
- DBNDD1: (potential, p 1.84e-4)
- DCAKD (dephospho-CoA kinase domain containing): (potential, p 7.24e-4)
- DCLK2: (potential, p 1.98e-5)
- DCTPP1: (potential, p 8.94e-4)
- DDX28: (potential, p 3.55e-4)
- DDX51: (potential, p 1.68e-5)
- DENND6A: (potential, p 9.76e-4)
- DENND6B: (potential, p 2.99e-4)
- DERPC: (potential, p 8.92e-4)
- DGLUCY: (potential, p 1.88e-6)
- DHRS12: (potential, p 1.41e-4)
- DHRS7B (dehydrogenase/reductase 7B): (potential, p 5.96e-7)
- DHX58: (potential, p 3.58e-4)
- DIRAS3 (DIRAS family GTPase 3): (potential, p 2.55e-5)
- DIS3L2: (potential, p 1.97e-4)
- DIXDC1 (DIX domain containing 1): (potential, p 2.96e-5)
- DLST: (potential, p 6.36e-5)
- DMAC1: (potential, p 8.14e-7)
- DNAAF3: (potential, p 5.05e-4)
- DNAAF4: (potential, p 8.78e-4)
- DNAH1: (potential, p 2.72e-4)
- DNAI3: (potential, p 1.80e-4)
- DNAI7: (potential, p 9.51e-4)
- DNAJC11 (DnaJ heat shock protein family (Hsp40) member C11): (potential, p 2.57e-4)
- DNAJC28 (DnaJ heat shock protein family (Hsp40) member C28): (potential, p 6.27e-4)
- DNAJC30: (potential, p 2.40e-9)
- DNAJC4: (potential, p 4.97e-4)
- DOCK8: (potential, p 1.76e-5)
- DOK4: (potential, p 7.86e-5)
- DPEP2: (potential, p 2.51e-4)
- DPM2: (potential, p 2.15e-4)
- DRC2: (potential, p 1.00e-4)
- DRC4: (potential, p 1.79e-7)
- DTNA: (potential, p 2.10e-5)
- DUSP15: (potential, p 4.44e-5)
- DYNC2I2: (potential, p 8.31e-5)
- DYNC2LI1 (dynein cytoplasmic 2 light intermediate chain 1): (potential, p 4.48e-4)
- DYNLL2: (potential, p 1.44e-6)
- DYRK1B: (potential, p 8.31e-5)
- ECI1: (potential, p 3.88e-4)
- ECI2: (potential, p 5.03e-4)
- EDAR (ectodysplasin A receptor): (potential, p 7.35e-4)
- EEF1AKMT1: (potential, p 3.24e-4)
- EFEMP2: (potential, p 5.78e-4)
- EFHC2: (potential, p 6.77e-4)
- EIF4ENIF1: (potential, p 1.36e-4)
- EIF5: (potential, p 6.55e-4)
- ELMO3: (potential, p 2.32e-4)
- ELP6: (potential, p 1.05e-4)
- EMC10: (potential, p 1.85e-4)
- EMX2 (empty spiracles homeobox 2): (potential, p 5.00e-4)
- ENDOG: (potential, p 3.78e-5)
- ENKD1: (potential, p 3.48e-5)
- ENOSF1: (potential, p 1.03e-4)
- ENPEP: (potential, p 6.81e-4)
- ENSG00000260914: (potential, p 3.88e-4)
- ENSG00000267318: (potential, p 1.35e-5)
- ENTPD2 (ectonucleoside triphosphate diphosphohydrolase 2): (potential, p 3.79e-4)
- ENTPD8: (potential, p 4.27e-4)
- EPHA1: (potential, p 8.11e-5)
- EPHX2: (potential, p 7.06e-4)
- EPM2A: (potential, p 1.02e-4)
- ERCC1: (potential, p 7.51e-4)
- ERCC2: (potential, p 9.44e-4)
- ERFE: (potential, p 1.06e-5)
- ETFB: (potential, p 7.52e-4)
- EVL: (potential, p 8.18e-4)
- EXO5: (potential, p 7.62e-4)
- EZR (ezrin): (potential, p 1.01e-4)
- FAAH (fatty acid amide hydrolase): (potential, p 1.51e-7)
- FAM110B: (potential, p 1.18e-4)
- FAM131C: (potential, p 2.31e-4)
- FAM149A: (potential, p 5.31e-6)
- FAM219B: (potential, p 1.42e-4)
- FAM227B: (potential, p 3.77e-4)
- FAM3A: (potential, p 6.40e-4)
- FAM50B: (potential, p 8.15e-4)
- FAM76A: (potential, p 8.96e-7)
- FARP1: (potential, p 7.76e-4)
- FARS2: (potential, p 6.98e-4)
- FAXDC2: (potential, p 1.19e-4)
- FBLN7: (potential, p 2.30e-5)
- FBXL5: (potential, p 9.06e-9)
- FBXO3: (potential, p 3.34e-4)
- FBXO44: (potential, p 9.35e-7)
- FCGRT: (potential, p 1.88e-4)
- FCSK: (potential, p 2.10e-5)
- FGGY: (potential, p 2.17e-4)
- FH: (potential, p 2.52e-6)
- FHIT: (potential, p 3.81e-4)
- FHL1: (potential, p 8.31e-4)
- FIBIN: (potential, p 1.55e-4)
- FIS1: (potential, p 4.94e-4)
- FLNB: (potential, p 2.52e-4)
- FMC1: (potential, p 3.40e-4)
- FMO4: (potential, p 3.90e-5)
- FMO5: (potential, p 6.75e-4)
- FNDC10: (potential, p 3.51e-4)
- FOCAD: (potential, p 3.65e-4)
- FOXRED1: (potential, p 2.11e-5)
- FREM2: (potential, p 1.07e-5)
- FTCD: (potential, p 3.32e-5)
- FUCA1: (potential, p 8.64e-6)
- FUT6: (potential, p 1.08e-5)
- FUZ: (potential, p 2.22e-5)
- FXYD2: (potential, p 8.22e-6)
- FZD4 (frizzled class receptor 4): (potential, p 5.49e-4)
- GADD45G: (potential, p 1.61e-4)
- GAK: (potential, p 1.12e-5)
- GALNT11: (potential, p 1.95e-7)
- GALNT16: (potential, p 5.85e-6)
- GANC: (potential, p 1.00e-4)
- GBA2: (potential, p 5.56e-8)
- GCAT: (potential, p 3.20e-4)
- GCDH: (potential, p 5.61e-8)
- GGA1: (potential, p 5.98e-5)
- GHDC: (potential, p 5.16e-5)
- GLOD4 (glyoxalase domain containing 4): (potential, p 2.78e-4)
- GLYAT: (potential, p 1.94e-6)
- GNG7: (potential, p 2.88e-4)
- GOT2: (potential, p 8.34e-4)
- GPC4: (potential, p 3.25e-4)
- GPHN: (potential, p 7.31e-5)
- GPT: (potential, p 5.31e-6)
- GRAMD1C: (potential, p 1.46e-4)
- GRAMD4: (potential, p 1.36e-4)
- GRTP1 (growth hormone regulated TBC protein 1): (potential, p 5.17e-5)
- GSS: (potential, p 1.04e-7)
- GSTK1: (potential, p 1.21e-6)
- GSTO2: (potential, p 9.01e-5)
- H1-0: (potential, p 1.33e-4)
- HAAO: (potential, p 5.02e-4)
- HADHA: (potential, p 8.08e-5)
- HAGHL: (potential, p 6.85e-4)
- HAO2: (potential, p 1.75e-4)
- HDAC11: (potential, p 3.30e-7)
- HDAC6: (potential, p 8.12e-5)
- HDHD3: (potential, p 6.00e-5)
- HDHD5: (potential, p 1.41e-4)
- HEMK1: (potential, p 1.25e-9)
- HERC6: (potential, p 3.13e-4)
- HES2: (potential, p 1.04e-4)
- HEXD: (potential, p 1.79e-5)
- HEXIM2: (potential, p 7.90e-5)
- HINT2: (potential, p 4.07e-8)
- HIRA: (potential, p 6.90e-4)
- HMBS: (potential, p 3.89e-4)
- HMG20B: (potential, p 4.24e-5)
- HMGCL: (potential, p 5.81e-9)
- HNRNPA1L2: (potential, p 3.52e-4)
- HOOK2 (hook microtubule tethering protein 2): (potential, p 3.46e-5)
- HPCA: (potential, p 8.41e-4)
- HSD11B1L: (potential, p 1.99e-4)
- HSD17B8: (potential, p 2.44e-5)
- HSPB2: (potential, p 2.99e-5)
- HYAL1: (potential, p 3.47e-4)
- HYKK: (potential, p 5.95e-4)
- ID4: (potential, p 1.69e-4)
- IDH3B: (potential, p 3.55e-4)
- IDH3G: (potential, p 1.31e-6)
- IFI27L1: (potential, p 5.49e-4)
- IFIT1: (potential, p 2.60e-4)
- IFT27: (potential, p 2.70e-4)
- IFT46: (potential, p 1.17e-7)
- IGFBP6: (potential, p 2.78e-4)
- IGIP: (potential, p 1.56e-5)
- IHH: (potential, p 4.28e-4)
- IL12RB2: (potential, p 7.44e-4)
- IL17RC: (potential, p 1.05e-4)
- IL17RD: (potential, p 3.95e-5)
- ILDR1: (potential, p 1.66e-4)
- IMPA2: (potential, p 2.96e-5)
- ING4: (potential, p 3.36e-4)
- INSYN1: (potential, p 5.45e-6)
- IP6K2: (potential, p 2.17e-6)
- IPO13: (potential, p 5.81e-5)
- IQCH: (potential, p 4.46e-4)
- IRX3: (potential, p 2.24e-4)
- IRX5: (potential, p 6.49e-4)
- ITM2B: (potential, p 1.83e-4)
- JMJD7 (jumonji domain containing 7): (potential, p 6.52e-5)
- JMJD8: (potential, p 4.73e-7)
- KAT5: (potential, p 2.19e-5)
- KATNAL2: (potential, p 9.95e-8)
- KAZN: (potential, p 3.36e-5)
- KCNJ15: (potential, p 1.28e-4)
- KCNJ16: (potential, p 1.77e-5)
- KCNJ5: (potential, p 6.61e-4)
- KCTD1: (potential, p 6.32e-4)
- KCTD16: (potential, p 6.19e-7)
- KDM8: (potential, p 8.66e-4)
- KIAA1671: (potential, p 5.68e-4)
- KIF12: (potential, p 3.23e-6)
- KIF1C: (potential, p 4.62e-6)
- KIF3B: (potential, p 1.06e-4)
- KIF9: (potential, p 4.19e-5)
- KLC4: (potential, p 9.64e-5)
- KLHDC7A: (potential, p 1.93e-5)
- KLHDC8B: (potential, p 6.76e-4)
- KLHL22: (potential, p 1.46e-5)
- KRABD2: (potential, p 9.37e-4)
- KRT7: (potential, p 4.28e-7)
- KYAT1: (potential, p 5.64e-5)
- KYAT3: (potential, p 1.32e-5)
- L3MBTL2: (potential, p 3.47e-4)
- LACC1: (potential, p 1.57e-4)
- LAMTOR1: (potential, p 6.09e-4)
- LARGE2: (potential, p 4.70e-7)
- LDAH: (potential, p 3.16e-4)
- LDHD: (potential, p 3.97e-5)
- LEKR1: (potential, p 5.38e-4)
- LETM1: (potential, p 7.47e-5)
- LGALSL: (potential, p 3.37e-5)
- LHPP: (potential, p 1.45e-4)
- LIFR (LIF receptor subunit alpha): (potential, p 2.11e-7)
- LIG4: (potential, p 5.29e-4)
- LLGL2: (potential, p 5.56e-4)
- LMF1: (potential, p 8.26e-4)
- LMTK3: (potential, p 2.89e-4)
- LNP1 (leukemia NUP98 fusion partner 1): (potential, p 8.57e-4)
- LNX2: (potential, p 3.60e-4)
- LOC114841035 (uncharacterized LOC114841035): (potential, p 2.57e-4)
- LOC730098: (potential, p 7.91e-7)
- LPCAT3: (potential, p 2.04e-4)
- LRCH4: (potential, p 3.73e-6)
- LRMDA: (potential, p 4.96e-4)
- LRP2BP: (potential, p 1.43e-4)
- LRPAP1: (potential, p 1.90e-5)
- LRRC19: (potential, p 7.46e-5)
- LRRC20: (potential, p 3.53e-6)
- LRRC23: (potential, p 1.08e-4)
- LRRC43: (potential, p 6.86e-5)
- LRRFIP2: (potential, p 5.75e-4)
- LRRN4: (potential, p 7.86e-4)
- LUZP1: (potential, p 2.56e-4)
- LYG1 (lysozyme g1): (potential, p 4.03e-4)
- LYNX1: (potential, p 7.33e-4)
- LYRM9: (potential, p 2.39e-8)
- LZTS3: (potential, p 2.47e-5)
- MACC1: (potential, p 8.02e-8)
- MAD1L1: (potential, p 5.71e-4)
- MAEA: (potential, p 4.46e-5)
- MAGIX: (potential, p 1.32e-5)
- MAOB: (potential, p 7.79e-5)
- MAP1LC3A: (potential, p 2.72e-6)
- MAP4: (potential, p 6.40e-4)
- MAPKAPK3: (potential, p 1.23e-6)
- MATCAP1: (potential, p 1.85e-4)
- MAVS: (potential, p 5.79e-4)
- MBLAC1: (potential, p 6.31e-8)
- MCF2L: (potential, p 9.71e-5)
- MCRIP1: (potential, p 2.78e-4)
- MED11 (mediator complex subunit 11): (potential, p 4.87e-5)
- MED18 (mediator complex subunit 18): (potential, p 1.40e-4)
- MED22: (potential, p 1.61e-4)
- MED7: (potential, p 1.33e-4)
- MEPCE: (potential, p 5.34e-6)
- METTL17: (potential, p 3.90e-4)
- METTL27: (potential, p 3.64e-5)
- MFAP3L: (potential, p 1.23e-4)
- MGST2: (potential, p 6.42e-4)
- MICOS10: (potential, p 4.11e-6)
- MIEF2: (potential, p 6.55e-5)
- MIOX: (potential, p 4.63e-5)
- MIPEP: (potential, p 4.54e-4)
- MISP3: (potential, p 4.09e-6)
- MLH1: (potential, p 9.01e-4)
- MLIP: (potential, p 4.98e-5)
- MMP15: (potential, p 1.06e-5)
- MMUT: (potential, p 8.48e-4)
- MORN3: (potential, p 2.58e-4)
- MORN4: (potential, p 6.90e-4)
- MOSPD3: (potential, p 6.93e-4)
- MPC1: (potential, p 2.35e-4)
- MPDU1: (potential, p 6.55e-7)
- MPHOSPH8 (M-phase phosphoprotein 8): (potential, p 4.72e-4)
- MPL: (potential, p 1.69e-4)
- MPND: (potential, p 1.76e-6)
- MPPE1: (potential, p 4.47e-5)
- MROH1: (potential, p 2.79e-6)
- MRPL32: (potential, p 7.46e-4)
